AMP-activated protein kinase activity
Gallus gallus, Gene Ontology annotations

Catalysis of the reaction: ATP + a protein = ADP + a phosphoprotein. This reaction requires the presence of AMP.

Identifier: GO:0004679
Synonyms: 5'-AMP-activated protein kinase activity; protein kinase A activity
Parent terms: is a protein serine/threonine kinase activity
Aspect: molecular function
Evidence codes: IEA electronic annotation

Genes annotated directly (2):
- PRKAA1 (protein kinase AMP-activated catalytic subunit alpha 1): enables, IEA
- PRKAA2 (protein kinase AMP-activated catalytic subunit alpha 2): enables, IEA
